positive regulation of histone H3-K9 methylation (GO:0051574)
Rattus norvegicus, miEAA, GO Annotations indirect mature

microRNAs (6):
- rno-miR-138-5p
- rno-miR-140-5p
- rno-miR-200a-3p
- rno-miR-34a-5p
- rno-miR-93-5p
- rno-miR-9a-5p
